repair of mitotic kinetochore microtubule attachment defect
Xenopus tropicalis, Gene Ontology annotations

The mitotic cell cycle process where kinetochore microtubule attachment defects are corrected.

Identifier: GO:0140273
Synonyms: correction of mitotic kinetochore microtubule attachment defects; repair of mitotic kinetochore microtubule attachment defects
Parent terms: is a repair of kinetochore microtubule attachment defect; is a mitotic cell cycle process; part of mitotic metaphase chromosome alignment
Aspect: biological process
Evidence codes: ISS sequence or structural similarity

Genes annotated directly (1):
- aurkb (aurora kinase B): acts upstream of or within, ISS
